# general transcription initiation factor activity

Organism: Dictyostelium discoideum
Source: Gene Ontology annotations
Aspect: molecular function
Evidence codes: IEA electronic annotation

A molecular function required for core promoter activity that mediates the assembly of the RNA polymerase holoenzyme at promoter DNA to form the pre-initiation complex (PIC). General transcription factors (GTFs) bind to and open promoter DNA, initiate RNA synthesis and stimulate the escape of the polymerase from the promoter. Not all subunits of the general transcription factor are necessarily present at all promoters to initiate transcription. GTFs act at each promoter, although the exact subunit composition at individual promoters may vary.

Genes annotated directly (1):
- dr1 (hypothetical protein): enables, IEA

Further genes annotated to more specific terms (24):
brf1 DDB_G0275091 DDB_G0279179 DDB_G0279565 DDB_G0289587 DDB_G0290591 drap1 gtf2a2 gtf2b gtf2e2 gtf2f1 gtf2h2 gtf2h3 gtf2h4 gtf3c5 taf1 taf11 taf2 taf5 taf6 taf7 taf9 tbpA TFIIIC3

Identifier: GO:0140223
Synonyms: basal transcription factor activity; general transcription factor activity; GTF activity
Parent terms: is a molecular_function
Child terms with annotated genes: RNA polymerase III general transcription initiation factor activity (6); RNA polymerase I general transcription initiation factor activity (1); RNA polymerase II general transcription initiation factor activity (18)
